Organism: Homo sapiens
Source: Enrichr library PFOCR Pathways 2023
Set type: genes read from a pathway figure of a published paper
Resource: https://pfocr.wikipathways.org/

Genes (13):
ATM, BAD, BID, CASP3, CASP6, CASP7, CASP9, ENDOG, FADD, FAS, MYD88, TRADD, TRAF2

Gene set: PMC3575813 F10
Study: PMC3575813
